ZNF160 (zinc finger protein 160)
Homo sapiens, ChEA3 tissue library, heart

Content: genes co-expressed with the factor in samples of this tissue

Co-expressed genes (300):
IFT81, LRRC37A3, ZNF417, C17orf75, ABCB10, STEEP1, ZNF891, ADNP2, TGS1, UTP23, ZNF567, CXorf38, SPACA6, ZKSCAN1, CEP126, PLEKHM3, MEMO1, WDR54, WDR83, RHBDD1, RAB11FIP4, PRSS27, PBRM1, EPOR, GNL3LP1,
MTND5P29, TUBAP2, RRP1, COL9A1, MNDA, EXD3, NAMPTP1, SMAD4, MTND5P11, RAC3, HACD2, ZNF282, WDR7, NBPF9, EIF4G3, NRF1, RBM39, BNIP2, PLEKHG3, KCNJ5, TUBG1, KIFAP3, PSMC2, PTPN11, PRKAA1,
PCLAF, UBXN11, RNF14, ASPA, HBG1, CHD1, PCNP, JCAD, ELAVL1, LRBA, SNAP23, FERMT3, SAFB, TMT1A, SELENBP1, PSMD11, KIF2A, RALGAPB, FZR1, ZEB2, JAM2, PPM1G, PCSK6, PLEK, LRIG2,
SH3BP5, MGA, PTPRC, ACOT11, CKAP2, RC3H2, DAPK1, SRSF8, DSE, AFG3L2, PIK3C2A, P2RY1, KCTD20, SLC25A37, KARS1, IRS2, DHFR, GSE1, AAK1, BIRC5, GADD45A, RNF213, LETMD1, SLC35E1, NPEPPS,
ZC3H11A, NXN, USP47, MAP3K7CL, WLS, DOCK8, RBM5, ISCU, UBAP2L, ZC3HAV1, MYBBP1A, BTAF1, CMPK1, ZNF197, NPM1P25, FBXL5, PPBP, DENND4C, ZNF141, ZNF429, DMTN, ESCO1, ZNF138, PSMB1, PAQR5,
ZNF595, L2HGDH, FAM135A, PAPOLA, ZNF721, ZNF776, ICE2, MORC3, KIFC3, TBC1D5, ATAD2B, ZNF268, TBC1D32, DNMT1, SMAD2, HACE1, UBXN7, ZNF791, ZNF426, FRK, ZNF737, MTCO3P12, PPP1R9B, AGO3, PNISR,
CRTAP, DOP1A, ZSCAN12, ZNF483, DENND11, EDF1, LMBR1, LINC02210, TRAF6, SPATA7, IREB2, JMJD1C, SF3B1, ZNF33A, RANBP2, BLTP3A, KRABD5, MBTD1, ZBTB8B, NUFIP2, MIER3, ZFYVE16, ELF2, PTAR1, GFI1B,
ZNF12, RBAK, ZNF81, SYDE2, STK3, UBR5, CCNT2, ZNF606, RAPGEF6, ZNF431, MYO9A, RLF, ZFP14, ZNF445, TUT4, DGKB, INTS2, ZNF451, ZNF329, MAGI3, LITAF, ZNF551, SLC60A2, MKLN1, ZDBF2,
ARFGEF1, ZNF91, CEP290, MALT1, CHD6, ARL10, BIRC6, EXOSC2, GPATCH2L, ZNF333, ZNF14, PLAG1, PANK3, NKTR, ZNF610, CCAR1, PCDHA4, ZNF570, PAPOLG, MLH3, ZNF254, NSD3, WDR19, ARL17B, ARHGAP42,
MIB1, ATL2, PIBF1, RNPC3, PDS5B, SPATA6, RAPGEF2, ZBTB8A, GDAP2, ATM, TRPC1, MAPK8, GSTCD, REV3L, PIK3C3, LTN1, USP45, SSBP2, PRR3, NAPB, ZNF587, MTMR12, ASB3, RP11-444E17.6, ZNF708,
ZNF543, ANGEL2, CEP350, ZNF28, ZBTB10, PRR14L, ZFP82, WDR27, ZNF487, UBN2, FLVCR1, ZNF841, ERCC6L2, HELB, SMAD5, ZSCAN30, BDP1, ZNF850, ZNF594, HSD17B7, VPS54, CEP57, WDFY3, BLTP1, ZNF84,
RPH3A, DNAJC5G, POFUT3, PHF6, EDRF1, KLHL11, NBAS, SENP5, SETX, TMEM78, ARID2, BTBD7, MPHOSPH9, TNKS2, ZKSCAN8, EIF4B, ASXL2, PAN3, KLF12, MEGF11, APAF1, MYLK, FAM227A, CELF5, ZNF44
